Organism: Homo sapiens
Source: KEA3, mentha library
Content: binding partners from mentha

Interacting proteins (98):
KLHL38, TEKT3, LMO3, PITX2, AKT1, SQSTM1, EFEMP2, STK40, CHAF1A, SUOX, SNRPC, CBX8, DPPA3, DTX2, SAXO1, GPATCH2L, HAT1, SIAH1, CDC25A, PRR19, KAT5, DDIT3, GLIS3, HDAC4, HNRNPF,
COP1, MDFI, GATD1, GRN, MAP2K1, KANK2, PARD6B, PCSK5, EEF1G, BMPR2, ZNF587, SPG21, UBTD2, EPHB6, SMAD3, RPSA, HLA-B, RBM4, PPP1R26, MAP2K7, SAMD11, MCM3AP, RPGRIP1, SAXO4, LENG1,
RELA, FAAP20, PRMT5, TLE5, APP, EXOSC5, AKAP8L, KRT26, BCL6, TXNDC5, MISP, COPS6, GIT1, UTP23, LTBP4, CSNK2B, FN1, SETDB1, SMURF1, APOBEC3C, FAM90A1, PADI4, CTAG1B, IL16, PKNOX2,
OIP5, INO80B, SCNM1, ZNF417, INCA1, RIDA, PSMA3, SPAG8, IRX6, ATF5, TTC23, PRKAB2, ATF4, GDF9, MYO18A, BAG3, RBM48, TCF19, HOXB5, CLCNKA, TEKT4, BFSP2, LMO2

Kinase: TRIB3 (tribbles pseudokinase 3)
